Gene list: TG(22:1(13Z)/22:5(4Z,7Z,10Z,13Z,16Z)/22:1(13Z))
Species: Homo sapiens
Database: Harmonizome dataset HMDB Metabolites of Enzymes
Link: http://www.hmdb.ca/metabolites/HMDB51782
Set type: metabolite
Association: protein-metabolite associations by manual literature curation
Measurement: association by literature curation

Genes (34):
LIPA PNLIPRP1 APOE MOGAT1 APOA5 CPT1A APOC3 LIPC P4HB CD36 MTTP CPT2 DGAT1 CETP DGAT2 LIPF LIPG APOA1 MGLL CEL MOGAT2 PLB1 PNLIPRP2 MOGAT3 LPL
SLC27A1 APOA4 PNPLA3 PNPLA4 CPT1B PNLIP CES1 APOB LIPE
